Organism: Homo sapiens
Source: Enrichr library CellMarker Augmented 2021
Set type: marker genes of a cell type
Resource: http://biocc.hrbmu.edu.cn/CellMarker/

Genes (97):
ADCYAP1R1, ADGRB3, ADGRL3, AEBP1, AFF2, AMPH, APCDD1, APLNR, ARMCX4, ASXL3, AUTS2, BAALC, BEND5, BEX4, CACNA1C, CCND2, CD200, CD34, CELF2, CHL1, CHRDL1, CNRIP1, COL14A1, CPA3, CPXM1,
CXCL12, CYYR1, DACH1, DCHS1, EDNRB, EFS, ENPP2, EPB41L3, EPHA4, FLT1, FREM1, FRZB, FXYD6, GALNT8, GDF10, GPM6B, GPRASP1, HEPH, IQSEC3, ITGA8, ITGA9, ITM2A, KDR, KIT, LDB2,
LRCH2, LRRC4, METTL24, MYCN, NAP1L3, NDN, NRXN1, NTRK2, NUDT10, NYNRIN, P2RY1, PDGFRA, PELI2, PLP1, PLPPR4, PLXNA4, PREX2, PROM1, PTPN5, PTPRD, RAB3C, RCAN2, RGS7BP, RNF144A, ROBO2,
RUNX1T1, SATB1, SEMA6A, SEMA6D, SERP2, SFRP2, SGIP1, SHISA6, SPARCL1, SPON1, STMN2, TCEAL7, TCF4, TEK, TMEM132C, TMEM35A, TRO, TSPAN18, WSCD2, ZNF135, ZNF423, ZNF521

Gene set: Embryonic Stem cell:Periodontal Ligament
